Organism: Homo sapiens
Source: miEAA, GO Annotations indirect mature

microRNAs (581):
hsa-let-7b-5p, hsa-miR-100-3p, hsa-miR-106a-3p, hsa-miR-106a-5p, hsa-miR-106b-5p, hsa-miR-10a-5p, hsa-miR-1180-5p, hsa-miR-1182, hsa-miR-122-5p, hsa-miR-1226-5p, hsa-miR-1229-3p, hsa-miR-1236-5p, hsa-miR-124-3p, hsa-miR-1245a, hsa-miR-1246, hsa-miR-1247-3p, hsa-miR-1253, hsa-miR-125b-5p, hsa-miR-1261, hsa-miR-1262, hsa-miR-1266-5p, hsa-miR-1267, hsa-miR-1271-3p, hsa-miR-1273h-5p, hsa-miR-1277-5p,
hsa-miR-1278, hsa-miR-1279, hsa-miR-1285-3p, hsa-miR-1287-5p, hsa-miR-129-1-3p, hsa-miR-129-2-3p, hsa-miR-1296-5p, hsa-miR-1298-3p, hsa-miR-1298-5p, hsa-miR-1304-3p, hsa-miR-1304-5p, hsa-miR-1306-5p, hsa-miR-1307-3p, hsa-miR-130a-3p, hsa-miR-130b-3p, hsa-miR-1324, hsa-miR-134-5p, hsa-miR-1343-3p, hsa-miR-137-3p, hsa-miR-142-5p, hsa-miR-143-5p, hsa-miR-149-3p, hsa-miR-149-5p, hsa-miR-150-5p, hsa-miR-153-3p,
hsa-miR-1587, hsa-miR-15a-5p, hsa-miR-15b-5p, hsa-miR-16-5p, hsa-miR-17-5p, hsa-miR-181b-5p, hsa-miR-1827, hsa-miR-185-5p, hsa-miR-186-3p, hsa-miR-186-5p, hsa-miR-18a-3p, hsa-miR-190a-5p, hsa-miR-190b-5p, hsa-miR-191-3p, hsa-miR-1910-3p, hsa-miR-1910-5p, hsa-miR-1914-3p, hsa-miR-1914-5p, hsa-miR-1915-5p, hsa-miR-192-5p, hsa-miR-193a-3p, hsa-miR-193b-3p, hsa-miR-195-5p, hsa-miR-196a-5p, hsa-miR-196b-5p,
hsa-miR-197-3p, hsa-miR-1976, hsa-miR-199a-3p, hsa-miR-199a-5p, hsa-miR-19a-5p, hsa-miR-19b-1-5p, hsa-miR-19b-2-5p, hsa-miR-19b-3p, hsa-miR-204-5p, hsa-miR-205-5p, hsa-miR-2052, hsa-miR-20a-5p, hsa-miR-20b-3p, hsa-miR-20b-5p, hsa-miR-21-3p, hsa-miR-21-5p, hsa-miR-211-5p, hsa-miR-2114-5p, hsa-miR-214-3p, hsa-miR-214-5p, hsa-miR-215-5p, hsa-miR-216a-5p, hsa-miR-216b-3p, hsa-miR-216b-5p, hsa-miR-23a-5p,
hsa-miR-23b-3p, hsa-miR-23b-5p, hsa-miR-24-3p, hsa-miR-2467-3p, hsa-miR-25-3p, hsa-miR-25-5p, hsa-miR-26b-5p, hsa-miR-27a-3p, hsa-miR-27b-3p, hsa-miR-2861, hsa-miR-301a-3p, hsa-miR-301b-3p, hsa-miR-302a-3p, hsa-miR-302b-3p, hsa-miR-302c-3p, hsa-miR-302c-5p, hsa-miR-302d-3p, hsa-miR-302e, hsa-miR-302f, hsa-miR-3064-3p, hsa-miR-30a-5p, hsa-miR-30b-3p, hsa-miR-30b-5p, hsa-miR-30c-1-3p, hsa-miR-30c-2-3p,
hsa-miR-30c-5p, hsa-miR-30d-5p, hsa-miR-30e-5p, hsa-miR-3116, hsa-miR-3118, hsa-miR-3122, hsa-miR-3126-3p, hsa-miR-3126-5p, hsa-miR-3133, hsa-miR-3135b, hsa-miR-3136-5p, hsa-miR-3143, hsa-miR-3148, hsa-miR-3157-5p, hsa-miR-3160-3p, hsa-miR-3174, hsa-miR-3176, hsa-miR-3178, hsa-miR-3184-5p, hsa-miR-3187-5p, hsa-miR-3189-3p, hsa-miR-3190-3p, hsa-miR-3190-5p, hsa-miR-3191-5p, hsa-miR-3199,
hsa-miR-32-3p, hsa-miR-32-5p, hsa-miR-320a-3p, hsa-miR-320e, hsa-miR-323b-3p, hsa-miR-324-3p, hsa-miR-326, hsa-miR-328-3p, hsa-miR-329-3p, hsa-miR-330-3p, hsa-miR-330-5p, hsa-miR-331-3p, hsa-miR-331-5p, hsa-miR-335-5p, hsa-miR-340-3p, hsa-miR-340-5p, hsa-miR-346, hsa-miR-34a-5p, hsa-miR-34b-3p, hsa-miR-3606-5p, hsa-miR-3609, hsa-miR-3611, hsa-miR-3612, hsa-miR-3613-5p, hsa-miR-3614-5p,
hsa-miR-3616-5p, hsa-miR-3617-3p, hsa-miR-3619-5p, hsa-miR-362-3p, hsa-miR-3620-5p, hsa-miR-3622b-5p, hsa-miR-363-3p, hsa-miR-3648, hsa-miR-3652, hsa-miR-365a-5p, hsa-miR-365b-5p, hsa-miR-3663-5p, hsa-miR-3664-3p, hsa-miR-3666, hsa-miR-367-3p, hsa-miR-367-5p, hsa-miR-3672, hsa-miR-3680-3p, hsa-miR-3689a-3p, hsa-miR-3689a-5p, hsa-miR-3689b-3p, hsa-miR-3689b-5p, hsa-miR-3689c, hsa-miR-3689d, hsa-miR-3689e,
hsa-miR-3689f, hsa-miR-372-3p, hsa-miR-373-3p, hsa-miR-375-3p, hsa-miR-377-5p, hsa-miR-383-3p, hsa-miR-383-5p, hsa-miR-3913-5p, hsa-miR-3922-3p, hsa-miR-3924, hsa-miR-3926, hsa-miR-3927-3p, hsa-miR-3929, hsa-miR-3938, hsa-miR-3940-5p, hsa-miR-3941, hsa-miR-3944-5p, hsa-miR-3945, hsa-miR-409-3p, hsa-miR-423-5p, hsa-miR-425-5p, hsa-miR-4252, hsa-miR-4253, hsa-miR-4257, hsa-miR-4258,
hsa-miR-4264, hsa-miR-4266, hsa-miR-4270, hsa-miR-4279, hsa-miR-4284, hsa-miR-4287, hsa-miR-4291, hsa-miR-4295, hsa-miR-4307, hsa-miR-431-5p, hsa-miR-4310, hsa-miR-4311, hsa-miR-4318, hsa-miR-4423-5p, hsa-miR-4426, hsa-miR-4430, hsa-miR-4433a-3p, hsa-miR-4438, hsa-miR-4439, hsa-miR-4441, hsa-miR-4446-5p, hsa-miR-4455, hsa-miR-4469, hsa-miR-4474-3p, hsa-miR-4478,
hsa-miR-448, hsa-miR-4480, hsa-miR-4486, hsa-miR-4487, hsa-miR-4492, hsa-miR-4493, hsa-miR-4498, hsa-miR-4505, hsa-miR-4507, hsa-miR-4508, hsa-miR-450a-1-3p, hsa-miR-4510, hsa-miR-4511, hsa-miR-4513, hsa-miR-4518, hsa-miR-452-5p, hsa-miR-4522, hsa-miR-4524a-3p, hsa-miR-4524b-3p, hsa-miR-4534, hsa-miR-4537, hsa-miR-454-3p, hsa-miR-455-3p, hsa-miR-4638-5p, hsa-miR-4640-5p,
hsa-miR-4643, hsa-miR-4645-5p, hsa-miR-4647, hsa-miR-4649-3p, hsa-miR-4650-3p, hsa-miR-4653-3p, hsa-miR-4656, hsa-miR-466, hsa-miR-4662a-5p, hsa-miR-4662b, hsa-miR-4668-5p, hsa-miR-4673, hsa-miR-4675, hsa-miR-4676-3p, hsa-miR-4676-5p, hsa-miR-4684-5p, hsa-miR-4685-3p, hsa-miR-4688, hsa-miR-4695-5p, hsa-miR-4701-3p, hsa-miR-4707-3p, hsa-miR-4713-5p, hsa-miR-4715-3p, hsa-miR-4719, hsa-miR-4722-3p,
hsa-miR-4722-5p, hsa-miR-4724-5p, hsa-miR-4726-5p, hsa-miR-4728-5p, hsa-miR-4729, hsa-miR-4731-5p, hsa-miR-4733-3p, hsa-miR-4738-3p, hsa-miR-4740-3p, hsa-miR-4741, hsa-miR-4747-3p, hsa-miR-4749-3p, hsa-miR-4750-3p, hsa-miR-4755-3p, hsa-miR-4755-5p, hsa-miR-4765, hsa-miR-4768-3p, hsa-miR-4771, hsa-miR-4772-3p, hsa-miR-4773, hsa-miR-4775, hsa-miR-4779, hsa-miR-4789-3p, hsa-miR-4789-5p, hsa-miR-4793-3p,
hsa-miR-4795-5p, hsa-miR-4796-3p, hsa-miR-4797-3p, hsa-miR-4802-5p, hsa-miR-484, hsa-miR-485-5p, hsa-miR-486-3p, hsa-miR-488-3p, hsa-miR-498-5p, hsa-miR-499b-5p, hsa-miR-5001-5p, hsa-miR-5006-3p, hsa-miR-500a-5p, hsa-miR-500b-3p, hsa-miR-5011-5p, hsa-miR-504-3p, hsa-miR-506-3p, hsa-miR-508-5p, hsa-miR-5088-3p, hsa-miR-5089-3p, hsa-miR-5089-5p, hsa-miR-510-3p, hsa-miR-512-3p, hsa-miR-513a-5p, hsa-miR-513b-5p,
hsa-miR-516a-3p, hsa-miR-516b-3p, hsa-miR-5189-5p, hsa-miR-518c-5p, hsa-miR-5190, hsa-miR-5193, hsa-miR-5194, hsa-miR-519a-3p, hsa-miR-519b-3p, hsa-miR-519c-3p, hsa-miR-519d-3p, hsa-miR-520a-3p, hsa-miR-520b-3p, hsa-miR-520c-3p, hsa-miR-520d-3p, hsa-miR-520d-5p, hsa-miR-520e-3p, hsa-miR-520g-3p, hsa-miR-520h, hsa-miR-524-5p, hsa-miR-526b-3p, hsa-miR-526b-5p, hsa-miR-532-3p, hsa-miR-542-3p, hsa-miR-543,
hsa-miR-548a-3p, hsa-miR-548ah-5p, hsa-miR-548ar-3p, hsa-miR-548av-5p, hsa-miR-548az-3p, hsa-miR-548az-5p, hsa-miR-548c-3p, hsa-miR-548e-3p, hsa-miR-548f-3p, hsa-miR-548k, hsa-miR-548n, hsa-miR-548s, hsa-miR-548t-5p, hsa-miR-550a-3-5p, hsa-miR-550a-5p, hsa-miR-550b-2-5p, hsa-miR-551b-5p, hsa-miR-5571-5p, hsa-miR-558, hsa-miR-5582-3p, hsa-miR-5584-5p, hsa-miR-5588-3p, hsa-miR-5589-5p, hsa-miR-5590-3p, hsa-miR-5591-3p,
hsa-miR-564, hsa-miR-567, hsa-miR-5690, hsa-miR-5692a, hsa-miR-5693, hsa-miR-5696, hsa-miR-5698, hsa-miR-570-3p, hsa-miR-572, hsa-miR-573, hsa-miR-575, hsa-miR-5787, hsa-miR-579-3p, hsa-miR-589-5p, hsa-miR-603, hsa-miR-6072, hsa-miR-6076, hsa-miR-6077, hsa-miR-6086, hsa-miR-609, hsa-miR-612, hsa-miR-6124, hsa-miR-6127, hsa-miR-6129, hsa-miR-6130,
hsa-miR-6133, hsa-miR-6134, hsa-miR-615-3p, hsa-miR-616-3p, hsa-miR-619-5p, hsa-miR-623, hsa-miR-629-3p, hsa-miR-642a-5p, hsa-miR-6499-3p, hsa-miR-650, hsa-miR-6500-3p, hsa-miR-6501-5p, hsa-miR-6506-5p, hsa-miR-6507-3p, hsa-miR-6508-3p, hsa-miR-6508-5p, hsa-miR-6509-5p, hsa-miR-6511a-3p, hsa-miR-6511a-5p, hsa-miR-6511b-3p, hsa-miR-6512-3p, hsa-miR-6513-5p, hsa-miR-6514-3p, hsa-miR-6516-5p, hsa-miR-655-5p,
hsa-miR-658, hsa-miR-660-3p, hsa-miR-660-5p, hsa-miR-661, hsa-miR-664a-3p, hsa-miR-664b-3p, hsa-miR-665, hsa-miR-668-3p, hsa-miR-670-5p, hsa-miR-6715b-3p, hsa-miR-6720-5p, hsa-miR-6727-3p, hsa-miR-6731-5p, hsa-miR-6734-5p, hsa-miR-6736-5p, hsa-miR-6738-5p, hsa-miR-6741-3p, hsa-miR-6742-3p, hsa-miR-6743-5p, hsa-miR-6746-5p, hsa-miR-6747-3p, hsa-miR-6749-3p, hsa-miR-6749-5p, hsa-miR-6752-3p, hsa-miR-6753-5p,
hsa-miR-6754-5p, hsa-miR-6759-3p, hsa-miR-6760-5p, hsa-miR-6764-3p, hsa-miR-6769a-5p, hsa-miR-6769b-5p, hsa-miR-6771-3p, hsa-miR-6771-5p, hsa-miR-6772-5p, hsa-miR-6773-3p, hsa-miR-6776-5p, hsa-miR-6778-3p, hsa-miR-6779-5p, hsa-miR-6780a-5p, hsa-miR-6783-3p, hsa-miR-6784-3p, hsa-miR-6785-5p, hsa-miR-6788-5p, hsa-miR-6791-3p, hsa-miR-6793-3p, hsa-miR-6795-3p, hsa-miR-6797-3p, hsa-miR-6799-5p, hsa-miR-6807-5p, hsa-miR-6811-3p,
hsa-miR-6812-3p, hsa-miR-6824-3p, hsa-miR-6827-3p, hsa-miR-6829-3p, hsa-miR-6829-5p, hsa-miR-6831-5p, hsa-miR-6833-5p, hsa-miR-6834-5p, hsa-miR-6835-3p, hsa-miR-6839-3p, hsa-miR-6840-3p, hsa-miR-6847-3p, hsa-miR-6849-3p, hsa-miR-6851-5p, hsa-miR-6852-5p, hsa-miR-6855-3p, hsa-miR-6857-3p, hsa-miR-6858-3p, hsa-miR-6860, hsa-miR-6861-5p, hsa-miR-6862-3p, hsa-miR-6862-5p, hsa-miR-6864-3p, hsa-miR-6866-5p, hsa-miR-6867-3p,
hsa-miR-6873-5p, hsa-miR-6875-5p, hsa-miR-6878-5p, hsa-miR-6883-5p, hsa-miR-6884-5p, hsa-miR-6889-3p, hsa-miR-6890-3p, hsa-miR-6891-3p, hsa-miR-7106-5p, hsa-miR-7109-3p, hsa-miR-7113-3p, hsa-miR-7113-5p, hsa-miR-7114-3p, hsa-miR-7114-5p, hsa-miR-7151-3p, hsa-miR-7152-3p, hsa-miR-7156-3p, hsa-miR-7157-5p, hsa-miR-7160-5p, hsa-miR-7162-5p, hsa-miR-744-3p, hsa-miR-744-5p, hsa-miR-761, hsa-miR-762, hsa-miR-766-3p,
hsa-miR-7703, hsa-miR-7844-5p, hsa-miR-7977, hsa-miR-8052, hsa-miR-8054, hsa-miR-8055, hsa-miR-8062, hsa-miR-8067, hsa-miR-8076, hsa-miR-8079, hsa-miR-8082, hsa-miR-8085, hsa-miR-8485, hsa-miR-877-3p, hsa-miR-877-5p, hsa-miR-887-5p, hsa-miR-889-3p, hsa-miR-890, hsa-miR-892b, hsa-miR-892c-3p, hsa-miR-921, hsa-miR-922, hsa-miR-92a-3p, hsa-miR-92b-3p, hsa-miR-93-5p,
hsa-miR-935, hsa-miR-939-3p, hsa-miR-943, hsa-miR-9500, hsa-miR-96-5p, hsa-miR-98-5p

microRNA set: core mediator complex (GO:0070847)
